Organism: Homo sapiens
Source: Enrichr library PFOCR Pathways 2023
Set type: genes read from a pathway figure of a published paper
Resource: https://pfocr.wikipathways.org/

Genes (25):
ACE, ADAM33, CACNG6, CD14, CD4, CYSLTR2, IL13, IL4, IL5, LTC4S, NAT1, NAT2, NLRP3, PPARG, PTGER2, PTGER3, PTGER4, PTGIR, RGS7BP, SLC22A2, SLC6A12, SMOC2, ST7, TLR3, TLR4

Set: PMC3756172 F1
Study: PMC3756172
